Organism: Homo sapiens
Source: DSigDB
Evidence: Therapeutic Target Database

Inhibitor (3):
CHUK, IKBKB, IKBKE

Activator (1):
- NFKB2 (nuclear factor kappa B subunit 2)

Compound: PS-1145
